Cell type: AFP_ALB positive cells, Spleen
Species: Homo sapiens
Database: ScType database
Tissue: Spleen

Expressed markers (15):
- AMBP (alpha-1-microglobulin/bikunin precursor)
- APOB (apolipoprotein B)
- BHMT2 (betaine--homocysteine S-methyltransferase 2)
- FGB (fibrinogen beta chain)
- FGG (fibrinogen gamma chain)
- ITIH1 (inter-alpha-trypsin inhibitor heavy chain 1)
- LBP (lipopolysaccharide binding protein)
- MT1G (metallothionein 1G)
- PLG (plasminogen)
- PRAP1 (proline rich acidic protein 1)
- SERPINA1 (serpin family A member 1)
- SERPINA6 (serpin family A member 6)
- SERPINC1 (serpin family C member 1)
- SLC2A2 (solute carrier family 2 member 2)
- VTN (vitronectin)
